# mortality/aging

Organism: Homo sapiens
Source: Harmonizome dataset GWASdb SNP-Phenotype Associations
Set type: phenotype
Association: gene-phenotype associations by manual GWAS curation
Measurement: genetic association by data aggregation from genome-wide association and other genetic association studies

Genes (38):
- SCN10A (sodium voltage-gated channel alpha subunit 10)
- SCN5A (sodium voltage-gated channel alpha subunit 5)
- LRIG1 (leucine rich repeats and immunoglobulin like domains 1)
- KLF12 (KLF transcription factor 12)
- ZNF618 (zinc finger protein 618)
- TGFBR2 (transforming growth factor beta receptor 2)
- CCDC141 (coiled-coil domain containing 141)
- FLVCR1 (FLVCR choline and heme transporter 1)
- PREX1 (phosphatidylinositol-3,4,5-trisphosphate dependent Rac exchange factor 1)
- GPC6 (glypican 6)
- VPS37A (VPS37A subunit of ESCRT-I)
- CNTN4 (contactin 4)
- MEF2C (myocyte enhancer factor 2C)
- CNTNAP5 (contactin associated protein family member 5)
- NKAIN2 (sodium/potassium transporting ATPase interacting 2)
- SLC9A9 (solute carrier family 9 member A9)
- TNR (tenascin R)
- GPATCH2L (G-patch domain containing 2 like)
- THEMIS (thymocyte selection associated)
- COL8A1 (collagen type VIII alpha 1 chain)
- TLE1 (TLE family member 1, transcriptional corepressor)
- SYNE1 (spectrin repeat containing nuclear envelope protein 1)
- ADH6 (alcohol dehydrogenase 6 (class V))
- DPP10 (dipeptidyl peptidase like 10)
- C8orf34 (chromosome 8 open reading frame 34)
- EXOC4 (exocyst complex component 4)
- HMCN1 (hemicentin 1)
- FAM120A2P (family with sequence similarity 120A2, pseudogene)
- HAPLN1 (hyaluronan and proteoglycan link protein 1)
- CTDSPL (CTD small phosphatase like)
- SAMD12 (sterile alpha motif domain containing 12)
- THSD4 (thrombospondin type 1 domain containing 4)
- MAGI1 (membrane associated guanylate kinase, WW and PDZ domain containing 1)
- USO1 (USO1 vesicle transport factor)
- MAP7 (microtubule associated protein 7)
- MAPRE2 (microtubule associated protein RP/EB family member 2)
- DNAH6 (dynein axonemal heavy chain 6)
- FADS1 (fatty acid desaturase 1)

Link: http://jjwanglab.org/gwasdb/gwasdb2/gwasdb2/go_trait/HP:0040006
